Organism: Homo sapiens
Source: DSigDB
Evidence: PubChem bioassay activity

Targets (1):
- YES1 (YES proto-oncogene 1, Src family tyrosine kinase): Potency 0.7723 uM

Compound: AZD1480
